Gene list: DISEASE OF MENTAL HEALTH (part 1 of 2)
Species: Homo sapiens
Database: Enrichr library Jensen DISEASES Experimental 2025
Set type: genes associated with a disease
Resource: http://diseases.jensenlab.org/

Genes (3585):
A3GALT2, AACS, AAGAB, ABCB10, ABCB9, ABCC10, ABCC2, ABCF1, ABCG5, ABCG8, ABHD16A, ABHD16B, ABHD17B, ABHD17C, ABHD2, ABHD5, ABI1, ABI2, ABI3, ABITRAM, ABL1, ABLIM1, ABRA, ABT1, ABTB2,
ACACA, ACACB, ACADS, ACBD3, ACBD4, ACKR5, ACO2, ACRBP, ACSM1, ACSM3, ACTB, ACTL7A, ACTL7B, ACTL8, ACTN1, ACTN2, ACTN3, ACTR1A, ACTR1B, ACTR3B, ACTR3C, ACTR5, ACVR1B, ACVR2A, ACVRL1,
ADAD1, ADAM15, ADAM22, ADAMTS18, ADAMTSL2, ADAP1, ADARB1, ADARB2, ADAT1, ADCK1, ADCY2, ADCY4, ADCYAP1R1, ADGRA1, ADGRB1, ADGRB2, ADGRB3, ADGRG6, ADGRL2, ADGRL3, ADGRL4, ADGRV1, ADH4, ADH5, ADH6,
ADO, ADRM1, AFF3, AGAP2, AGBL1, AGBL2, AGBL3, AGBL4, AGMO, AGO2, AGPAT4, AGPS, AGXT, AHCYL1, AIF1, AIPL1, AJAP1, AK5, AKAP1, AKAP6, AKAP9, AKT3, ALAS1, ALAS2, ALCAM,
ALDOA, ALDOC, ALG14, ALKBH3, ALKBH4, ALKBH5, ALKBH8, ALMS1, ALOX12B, ALOXE3, ALPK1, ALPK3, ALX3, ALYREF, AMBRA1, AMELY, AMFR, AMIGO3, AMN, AMPD1, AMPH, AMT, AMZ1, ANAPC11, ANAPC4,
ANAPC5, ANAPC7, ANK3, ANKIB1, ANKK1, ANKLE2, ANKRD11, ANKRD33, ANKRD44, ANKRD50, ANKS1A, ANKS1B, ANKUB1, ANO10, ANO2, ANO4, ANO9, ANTKMT, ANTXR2, ANXA3, ANXA9, AP1AR, AP1S1, AP2S1, AP3B1,
APBA1, APBB1, APEH, APEX2, APLF, APOBR, APOC1, APOC2, APOC4, APOE, APOM, AQP10, AQP12A, AQP12B, ARAP1, ARAP2, ARAP3, ARCN1, AREL1, ARF5, ARFGAP1, ARFGAP2, ARFGEF2, ARFRP1, ARHGAP1,
ARHGAP10, ARHGAP15, ARHGAP21, ARHGAP25, ARHGAP27, ARHGAP35, ARHGAP5, ARHGAP8, ARHGAP9, ARHGDIA, ARHGEF10L, ARHGEF25, ARHGEF35, ARHGEF6, ARHGEF7, ARID1B, ARID2, ARID4A, ARID5B, ARL14, ARL14EP, ARL3, ARL4C, ARL6IP4, ARMC1,
ARMH4, ARNT2, ARPP21, ARRDC5, ARTN, ARX, AS3MT, ASAH1, ASAH2, ASB1, ASB2, ASB3, ASCC3, ASCL1, ASCL4, ASH1L, ASIC2, ASNS, ASPG, ASPHD1, ASPSCR1, ASTE1, ASTN1, ASTN2, ASXL1,
ASXL3, ATAD2B, ATAT1, ATF4, ATF6B, ATG101, ATG13, ATG16L2, ATG5, ATG7, ATL2, ATP23, ATP2A2, ATP2B2, ATP2C1, ATP5MC1, ATP5MF, ATP5MG, ATP6V0A2, ATP6V0B, ATP6V0E2, ATP6V1G2, ATP6V1G3, ATP8B2, ATPAF2,
ATXN2, ATXN7L3B, AURKB, AUTS2, AVIL, AVL9, B3GALT1, B3GALT4, B3GAT1, B3GAT2, B3GLCT, B4GALNT1, B4GALNT2, B4GALNT4, B4GALT2, B4GAT1, BABAM2, BAD, BAG4, BAG5, BAG6, BAIAP2, BAK1, BANF1, BANK1,
BARHL2, BAZ1B, BAZ2B, BBS1, BBS2, BBS9, BBX, BCAM, BCAP29, BCAS3, BCAT2, BCL11A, BCL11B, BCL2L14, BCL7B, BCL7C, BCL9L, BDNF, BEGAIN, BEND4, BEND5, BEND7, BET1, BHLHE22, BICRAL,
BIN1, BIN3, BIRC6, BLK, BLM, BLMH, BLNK, BMERB1, BMP8B, BMPER, BMPR2, BNC1, BNC2, BNIPL, BOLA3, BOLL, BORCS6, BORCS7, BORCS8, BPNT1, BPTF, BRINP1, BRINP2, BRINP3, BRMS1,
BRPF3, BRWD1, BSN, BTAF1, BTBD16, BTBD18, BTBD7, BTBD9, BTN1A1, BTN2A1, BTN2A2, BTN3A1, BTN3A2, BTN3A3, BTNL2, BTRC, BUB3, BUD31, BYSL, C10orf105, C10orf143, C11orf86, C12orf42, C12orf43, C15orf61,
C16orf78, C17orf107, C17orf58, C17orf78, C18orf32, C19orf81, C1GALT1, C1orf116, C1orf53, C1orf56, C1QL1, C1QTNF4, C1QTNF7, C2, C20orf141, C20orf203, C2CD2, C2CD4D, C2CD5, C2orf69, C2orf92, C3orf18, C3orf38, C3orf62, C3orf70,
C4A, C4B, C4BPA, C4BPB, C6orf118, C6orf120, C6orf136, C6orf15, C6orf47, C6orf89, C8B, C8orf58, C8orf74, CA10, CA11, CA5A, CAAP1, CAB39, CAB39L, CABCOCO1, CABLES2, CABP1, CABYR, CACNA1C, CACNA1D,
CACNA1E, CACNA1I, CACNA2D2, CACNA2D3, CACNB2, CACNG1, CACNG4, CADM1, CADM2, CADPS, CADPS2, CAGE1, CALB1, CALCOCO2, CALCR, CALD1, CALHM1, CALHM2, CALN1, CALR, CALU, CAMK1D, CAMK4, CAMKMT, CAMKV,
CAMTA1, CAPN15, CAPRIN1, CAPZA2, CAPZA3, CARD11, CARF, CARMIL1, CASD1, CASP7, CASP8, CATSPER1, CATSPERT, CATSPERZ, CAVIN3, CBLC, CBX2, CBX4, CBX5, CBX6, CBX8, CC2D2A, CCAR1, CCAR2, CCDC106,
CCDC116, CCDC122, CCDC148, CCDC166, CCDC167, CCDC170, CCDC175, CCDC178, CCDC187, CCDC195, CCDC197, CCDC24, CCDC25, CCDC62, CCDC68, CCDC71, CCDC71L, CCDC73, CCDC78, CCDC87, CCDC88A, CCDC88B, CCDC92, CCDC93, CCHCR1,
CCKBR, CCL1, CCM2L, CCND3, CCNL1, CCP110, CCS, CCSER1, CCT6A, CCZ1B, CD164, CD22, CD248, CD276, CD302, CD3D, CD3E, CD3G, CD4, CD40, CD47, CDADC1, CDAN1, CDC25C, CDC42BPB,
CDC42SE1, CDCA3, CDCA7, CDCA7L, CDH13, CDH18, CDH22, CDH23, CDH6, CDH8, CDH9, CDHR4, CDIPT, CDK14, CDK18, CDK2, CDK2AP1, CDK4, CDK5R1, CDKN2AIP, CEBPD, CELF1, CELF2, CELF3, CELF4,
CELSR3, CEMIP, CEMIP2, CENPL, CENPX, CEP131, CEP170, CEP57, CEP85L, CER1, CERS2, CES5A, CFAP43, CFAP46, CFAP61, CFB, CFTR, CGGBP1, CGNL1, CHAC2, CHADL, CHCHD2, CHCHD3, CHD3, CHD6,
CHD7, CHDH, CHEK2, CHFR, CHMP2A, CHMP3, CHMP4A, CHMP6, CHORDC1, CHRM1, CHRM4, CHRNA2, CHRNA3, CHRNA4, CHRNA5, CHRNA6, CHRNB3, CHRNB4, CHRNE, CHST1, CHST15, CHTF18, CIAO3, CIART, CIDEB,
CILP2, CIPC, CIRSR, CISD2, CISH, CIZ1, CKAP5, CKB, CKS1B, CKS2, CLCN3, CLDN15, CLDN17, CLDN23, CLDN24, CLDN25, CLEC11A, CLEC18B, CLEC3A, CLEC5A, CLIC1, CLIP2, CLK2, CLN3, CLP1,
CLPTM1, CLSTN2, CLU, CLUH, CLVS1, CLYBL, CMKLR1, CMTR1, CNGA4, CNIH2, CNIH3, CNKSR2, CNNM2, CNOT1, CNOT12, CNOT2, CNOT4, CNPY1, CNPY3, CNTLN, CNTN2, CNTN3, CNTN4, CNTN5, CNTNAP2,
CNTNAP5, CNTROB, COA8, COG5, COG6, COL16A1, COL1A2, COL20A1, COL22A1, COL27A1, COL28A1, COL7A1, COMMD2, COMMD7, COMMD8, COP1, COPS7A, COPZ1, COQ10B, COQ5, COX15, COX19, COX5B, COX7A2L, COX8C,
COXFA4L2, CPEB3, CPEB4, CPLX2, CPM, CPNE4, CPNE5, CPNE7, CPPED1, CPSF4, CPSF6, CPXM1, CPXM2, CRAT, CRB1, CRB2, CRBN, CREB3L1, CREB5, CRHR1, CRIP3, CRLF1, CRNKL1, CRTAP, CRY2,
CRYBA1, CRYL1, CSDE1, CSE1L, CSF1, CSGALNACT2, CSMD1, CSMD2, CSMD3, CSNK1G1, CSNK2B, CSRNP2, CSRNP3, CST6, CSTF2T, CTBP1, CTC1, CTDP1, CTDSP2, CTF1, CTNNA1, CTNNA2, CTNNA3, CTNNAL1, CTNND1,
CTSF, CTTNBP2, CTXND2, CUEDC2, CUL3, CUTA, CUTC, CUX1, CWF19L2, CXCL16, CXCR5, CXXC4, CYB561, CYB561D2, CYB5D1, CYC1, CYP17A1, CYP20A1, CYP21A2, CYP27B1, CYP27C1, CYP2A6, CYP2A7, CYP2D6, CYP2J2,
CYP4A22, CYP51A1, CYP7B1, DAAM1, DAB1, DACH1, DAG1, DAGLA, DAND5, DAPL1, DARS2, DAXX, DAZL, DBF4, DBH, DBP, DCAF1, DCAF16, DCAF4L1, DCAF4L2, DCAF5, DCAKD, DCC, DCDC1, DCDC2,
DCLK3, DCP1A, DCPH1, DCST1, DCST2, DCTN2, DCXR, DDAH2, DDB2, DDHD2, DDI2, DDIT3, DDN, DDR1, DDX18, DDX21, DDX24, DDX27, DDX39B, DDX3Y, DDX50, DDX55, DDX56, DDX6, DECR1,
DEFB112, DEFB116, DEFB118, DEFB119, DEFB121, DEFB123, DEFB124, DELE1, DENND1A, DENND1B, DENND2A, DENND2C, DENND6B, DENR, DET1, DGKB, DGKI, DGKZ, DGLUCY, DHH, DHRS1, DHRS11, DHX16, DHX38, DIAPH3,
DIMT1, DIO2, DIRAS3, DIS3L, DKK3, DLG2, DLK2, DLL1, DLX1, DLX2, DLX5, DLX6, DMD, DMRTA1, DMRTA2, DMTF1, DNAAF5, DNAH1, DNAH10, DNAH11, DNAH2, DNAH8, DNAH9, DNAJB4, DNAJB7,
DNAJB9, DNAJC1, DNAJC11, DNAJC19, DNAJC24, DNAL4, DNASE2, DNM1, DNMT3B, DNTT, DOC2A, DOCK10, DOCK3, DOCK4, DOLPP1, DOP1A, DPCD, DPEP1, DPH1, DPH2, DPM3, DPP3, DPP4, DPP6, DPY19L1,
DPY19L3, DPYD, DPYSL4, DRC3, DRD2, DRG2, DTNA, DTX3, DUS1L, DUS4L, DUSP6, DXO, DYM, DYNC1I1, DYNC1I2, DYNC2LI1, DYRK1A, DYSF, DZIP3, EBF3, EBF4, ECRG4, EED, EEF1A2, EEF1AKMT1,
EEF1AKMT3, EEF1D, EFCAB5, EFCAB8, EFHD1, EFNA1, EFNA3, EFNA4, EFNA5, EFNB1, EGLN2, EGLN3, EGR1, EGR2, EGR3, EHBP1, EHBP1L1, EHHADH, EHMT2, EIF1AD, EIF1AY, EIF3C, EIF3M, EIF4E, EIF4E3,
EIF4H, EIF5, EIF5A2, ELAVL2, ELAVL4, ELF2, ELF3, ELFN1, ELK4, ELL, ELMO1, ELMOD1, ELOB, ELOC, ELOVL1, ELOVL3, ELP1, ELP4, EMB, EMCN, EMILIN3, EML4, EN1, EN2, ENKUR,
ENO4, ENOX1, ENPP7, ENTHD1, ENTPD7, ENTPD8, EP300, EPB41, EPB41L4A, EPHA7, EPHB1, EPHB6, EPHX2, EPM2A, EPN1, ERAP1, ERAP2, ERBB3, ERBB4, ERC2, ERCC4, ERCC8, ERI2, ERICH3, ERLEC1,
ERMARD, ESAM, ESCO2, ESR1, ESR2, ESRRA, ESRRG, ESYT1, ETF1, ETNK1, ETV1, ETV6, EVI2A, EVI2B, EVX1, EXD2, EXD3, EXO5, EXOC4, EXOSC4, EXT1, EYA2, EYS, F2, FADS1,
FADS2, FADS3, FAF1, FAM117B, FAM120A, FAM120AOS, FAM120B, FAM135B, FAM13A, FAM163B, FAM167A, FAM168A, FAM180B, FAM181A, FAM184B, FAM185A, FAM186B, FAM187B, FAM228A, FAM228B, FAM53C, FAM89B, FANCC, FANCE, FANCI,
FANCL, FARP1, FARSA, FASN, FAT3, FAT4, FBLIM1, FBXL13, FBXL15, FBXL16, FBXL17, FBXL18, FBXL19, FBXL22, FBXL4, FBXL5, FBXO11, FBXO21, FBXO33, FBXO9, FBXW4, FCF1, FCHSD2, FCN1, FCN2,
FDPS, FEN1, FERD3L, FES, FEZF1, FEZF2, FFAR1, FFAR3, FGF14, FGF21, FGFBP3, FGFR1, FGFR4, FGGY, FHIT, FHL2, FIBCD1, FIGN, FILIP1, FIMP1, FIS1, FIZ1, FKBP2, FKBP5, FKBP8,
FKBP9, FKBPL, FKRP, FLACC1, FLAD1, FLII, FLOT1, FMNL1, FMNL3, FNBP4, FNDC11, FNDC3A, FNIP2, FOXN1, FOXN4, FOXO3, FOXO6, FOXP1, FOXP2, FPGT, FREM1, FRRS1L, FRS3, FRY, FSCN1,
FSCN3, FSHB, FSTL5, FTCDNL1, FTHL17, FTO, FUBP1, FURIN, FUT1, FUT2, FXR1, FYN, FZD7, GABARAPL2, GABBR1, GABPB2, GABRA1, GABRA2, GABRA4, GABRA6, GABRB1, GABRB2, GABRG1, GADD45GIP1, GAL3ST3,
GALNT10, GALNT11, GALNT13, GALNT16, GALNT17, GALNT2, GAPVD1, GAS2L3, GASK1A, GATA5, GATAD2A, GATB, GBE1, GBF1, GCC1, GCDH, GCM1, GDPD3, GEMIN2, GET1, GET4, GFM1, GGACT, GGNBP2, GHRL,
GID4, GIGYF2, GIN1, GINS1, GIP, GIPC2, GK2, GKAP1, GLB1, GLB1L2, GLB1L3, GLCCI1, GLG1, GLI1, GLI3, GLIS3, GLO1, GLT8D1, GLTPD2, GLYCTK, GMEB2, GMFG, GMIP, GMPPB, GMPR2,
GMPS, GNA12, GNAI1, GNAI2, GNAO1, GNAT1, GNB3, GNG11, GNG12, GNG13, GNGT1, GNGT2, GNL1, GNMT, GNPDA2, GOLGA2, GOLGA3, GOLGA6A, GOT2, GP1BA, GPA33, GPAA1, GPANK1, GPATCH2, GPC5,
GPC6, GPM6A, GPR107, GPR135, GPR137, GPR139, GPR141, GPR155, GPR162, GPR171, GPR21, GPR22, GPR26, GPR27, GPR32, GPR33, GPR42, GPR52, GPR55, GPR75, GPR83, GPR84, GPR87, GPRC5B, GPRIN3,
GPS1, GPX5, GPX6, GRAMD1B, GRHPR, GRIA1, GRIA4, GRID1, GRIK1, GRIK2, GRIK3, GRIN2A, GRINA, GRK4, GRM3, GRM5, GRM7, GRM8, GRP, GSDMD, GSDME, GSTA4, GSTK1, GSTO1, GSTO2,
GTF2B, GTF2H1, GTF2H4, GTF3A, GUCA1C, GUCY2D, GUF1, H1-1, H1-2, H1-3, H1-4, H1-5, H1-6, H2AC1, H2AC11, H2AC12, H2AC13, H2AC14, H2AC15, H2AC16, H2AC17, H2AC4, H2AC6, H2AC7, H2AC8,
H2BC1, H2BC10, H2BC11, H2BC12, H2BC13, H2BC14, H2BC15, H2BC17, H2BC3, H2BC4, H2BC5, H2BC6, H2BC7, H2BC8, H2BC9, H3-3A, H3C1, H3C10, H3C11, H3C12, H3C4, H3C6, H3C7, H3C8, H4C1,
H4C11, H4C12, H4C13, H4C2, H4C3, H4C4, H4C5, H4C6, H4C7, H4C8, H4C9, HAAO, HABP2, HACE1, HAGHL, HAMP, HAPLN4, HAT1, HAUS2, HAX1, HBP1, HCAR1, HCAR3, HCK, HCN1,
HCN3, HCRTR1, HDAC10, HDAC9, HDDC3, HDGFL3, HDX, HEATR1, HELZ, HELZ2, HEMK1, HERC1, HERC3, HERPUD2, HES6, HES7, HEXIM1, HEXIM2, HEYL, HFE, HHLA1, HHLA2, HIC1, HIGD1C, HIKESHI,
HILPDA, HIP1, HIP1R, HIRIP3, HIVEP1, HIVEP2, HK1, HK3, HKDC1, HLA-A, HLA-B, HLA-C, HLA-DQA1, HLA-DQA2, HLA-DQB2, HLA-DRA, HLA-DRB1, HLA-DRB5, HLA-F, HLA-G, HM13, HMCN2, HMGA2, HMGN1, HMGN3,
HMGN4, HMSD, HNF1A, HNF4G, HNRNPA1, HOMER1, HOOK1, HOOK2, HOXA1, HOXA10, HOXA11, HOXA13, HOXA2, HOXA3, HOXA4, HOXA5, HOXA6, HOXA7, HOXA9, HOXB1, HOXB2, HOXB3, HOXB4, HOXB5, HOXB6,
HOXB7, HOXB8, HOXB9, HPCAL4, HPF1, HPS5, HPX, HRH1, HRH2, HS6ST3, HSD17B12, HSD17B6, HSPA12A, HSPA1A, HSPA1B, HSPA1L, HSPA5, HSPA9, HSPD1, HSPE1, HSPH1, HTR1F, HTR3A, HTR3B, HTT,
HYAL1, HYAL2, HYAL3, HYI, HYKK, IARS2, ICA1, ICA1L, IER3, IER5L, IFI27L1, IFITM1, IFITM2, IFITM3, IFITM5, IFNL1, IFNL2, IFNL3, IFRD2, IFT46, IFT54, IFT57, IFT81, IFT88, IGF1R,
IGF2BP1, IGFBP7, IGSF1, IGSF10, IGSF11, IGSF21, IGSF6, IGSF9B, IKZF1, IKZF2, IKZF4, IL17D, IL1RN, IL2, IL21, IL27, ILDR2, ILRUN, IMMP1L, IMMP2L, IMPDH2, INA, ING2, ING4, INHBC,
INHBE, INKA1, INO80E, INPP4B, INPP5A, INSL5, INSYN1, INVS, IP6K1, IP6K2, IP6K3, IPO11, IPO13, IPO7, IPO9, IQCH, IQCJ, IQCK, IQGAP2, IQSEC3, IREB2, IRF2BPL, ISL1, ISLR2, ISYNA1,
ITGA5, ITGBL1, ITIH1, ITIH3, ITIH4, ITM2C, ITPKB, ITPR3, ITSN2, IZUMO1, IZUMO1R, IZUMO3, JADE2, JAM3, JAZF1, JCAD, JKAMP, JMJD1C, JMJD8, JUN, KANSL1, KARS1, KAT2B, KAT6B, KAZN,
KBTBD2, KBTBD4, KCNAB1, KCNAB3, KCNB1, KCNB2, KCNC1, KCNC2, KCND2, KCNG2, KCNG3, KCNH3, KCNIP4, KCNJ11, KCNJ13, KCNJ3, KCNJ6, KCNK18, KCNK4, KCNK7, KCNMB2, KCNMB4, KCNQ2, KCNQ3, KCNQ5,
KCNS1, KCTD10, KCTD13, KCTD16, KCTD18, KCTD5, KDM2A, KDM2B, KDM3A, KDM3B, KDM4A, KDM4B, KDM5D, KDM6B, KEL, KIAA0319L, KIAA0586, KIAA0753, KIAA0825, KIAA1143, KIAA1328, KIAA2012, KIF15, KIF18B, KIF1A,
KIF22, KIF26A, KIF26B, KIF27, KIF2A, KIF2B, KIF3B, KIF5A, KIFBP, KIFC1, KIRREL3, KIZ, KLC1, KLC2, KLF1, KLF17, KLF7, KLHDC4, KLHDC8B, KLHL21, KLHL29, KLHL3, KLHL34, KMT2A, KMT2C,
KMT2D, KMT2E, KMT5A, KNDC1, KNOP1, KPNA4, KRABD1, KRIT1, KRTCAP2, KSR2, KTN1, KXD1, KYAT3, L1TD1, L3HYPDH, L3MBTL2, L3MBTL3, L3MBTL4, LAG3, LAMA2, LAMA5, LAMB2, LAMC3, LARGE2, LAT2,
LATS2, LCA5L, LCN2, LCORL, LCTL, LDB1, LDB2, LDHA, LDHC, LDHD, LEKR1, LEMD1, LEMD2, LENEP, LETM2, LETMD1, LGSN, LHFPL2, LHFPL3, LHFPL6, LHX2, LHX3, LHX8, LHX9, LIME1,
LIN28B, LINGO1, LINGO2, LINGO4, LIPG, LITAF, LLGL1, LMBR1L, LMBRD1, LMOD1, LMTK1, LNPEP, LONRF1, LOXL1, LPAR2, LPAR5, LPGAT1, LPIN3, LRATD1, LRFN1, LRFN2, LRFN4, LRFN5, LRGUK, LRMDA,
LRP1, LRP1B, LRP4, LRPPRC, LRRC17, LRRC27, LRRC37A2, LRRC4, LRRC45, LRRC4C, LRRC53, LRRC57, LRRC61, LRRC7, LRRC70, LRRC9, LRRD1, LRRN2, LRRN3, LRRTM1, LRRTM2, LRRTM3, LRRTM4, LRWD1, LSAMP,
LSM2, LSM5, LSM8, LSMEM2, LSR, LST1, LTA, LTAP1, LTB, LTB4R, LTB4R2, LTBP2, LTBP3, LUZP2, LXN, LY6G5B, LY6G5C, LY6G6C, LY6G6D, LY6G6F, LY75, LYSMD3, LYZ, LZTS1, MAB21L1,
MAB21L4, MACROD2, MAD1L1, MADD, MAEA, MAEL, MAFG, MAG, MAGI1, MAGI2, MAIP1, MAML2, MAML3, MAMSTR, MAN1A2, MAN2A2, MAN2B2, MANBA, MANF, MAP1B, MAP2K1, MAP2K5, MAP3K11, MAP3K13, MAP3K14,
MAP3K20, MAP3K7, MAP3K9, MAP4K2, MAPK1, MAPK11, MAPK12, MAPK13, MAPK14, MAPK3, MAPK8IP1, MAPKAP1, MAPKAPK3, MAPRE1, MAPT, MARCHF1, MARCHF10, MARCHF7, MARCHF9, MARF1, MARK2, MARK3, MARS1, MARS2, MAS1L,
MAST1, MAT2B, MAU2, MAZ, MBD6, MCCD1, MCHR1, MCHR2, MCM4, MCRIP2, MCRS1, MCTP1, MDC1, MDFIC, MDFIC2, MDGA1, MDGA2, MDK, MDM4, MDP1, ME1, MED12L, MED19, MED20, MED27,
MED28, MED30, MED8, MED9, MEF2B, MEF2C, MEFV, MEGF11, MEIS1, MEN1, MEOX2, MET, METAP1, METAP1D, METRN, METTL1, METTL15, METTL16, METTL26, METTL2B, METTL9, MFAP3, MFHAS1, MGAM, MGAM2,
MGAT4C, MGAT5, MIA, MICB, MIEF1, MIEF2, MIER1, MIGA2, MINDY1, MINK1, MIOS, MISO1, MKLN1, MKRN1, MLEC, MLF1, MLF2, MLLT10, MLLT11, MLN, MLXIPL, MMAB, MMP16, MMP9, MMRN1
